Organism: Caenorhabditis elegans
Source: WormCat

Genes (10):
- hda-11 (Histone deacetylase 11)
- hda-1 (Histone deacetylase 1)
- hda-2 (Putative histone deacetylase 2)
- hda-6 (Histone deacetylase 6;UBP-type domain-containing protein;histone deacetylase)
- hda-5 (Histone deacetylase domain-containing protein)
- hda-3 (Histone deacetylase)
- sin-3 (Paired amphipathic helix protein sin-3)
- F43G6.17 (Histone deacetylase domain-containing protein)
- hda-10 (Histone deacetylase domain-containing protein)
- hda-4 (Histone deacetylase 4)

Category: Transcription: chromatin modification: deacetylase
